GO term: clathrin coat assembly
Species: Candida parapsilosis CDC317
Database: Gene Ontology annotations
Description: The process that results in the assembly of clathrin triskelia into the ordered structure known as a clathrin cage.
Identifier: GO:0048268
Synonyms: clathrin cage assembly
Parent terms: is a protein-containing complex assembly
Aspect: biological process
Evidence codes: IEA electronic annotation

Genes annotated directly (1):
- CPAR2_402530 (uncharacterized protein): acts upstream of or within, IEA
